PMC5464771-elife-23190-fig1.xlsx-Venn Analysis - Up-regulated-246 Elements Included Exclusively In 6 4 kPa
Homo sapiens, Enrichr library Rummagene signatures

Study: PMC5464771
Set type: gene sets mined from supplementary tables of open-access papers
Resource: https://rummagene.com/

Labelled up (227):
ABITRAM, ABRAXAS2, ACADS, ACSL1, AIFM2, AKT1S1, ARIH2, ARL5B, ARMC5, ATG101, ATP2C1, ATP6V1B2, ATP6V1C1, ATRIP, B3GNT2, BAP1, BCL7B, BRCC3, BRD9, BTF3L4, CARNMT1, CCDC18, CCL17, CD276, CDC37,
CDKAL1, CEBPB, CEP112, CEP57L1, CEP76, CLIP1, CMPK2, COIL, COMT, CPPED1, CUL2, CXCL9, CYREN, CYTIP, DDB2, DDX19A, DDX28, DDX39B, DENND10, DENND10P1, DENND3, DERL2, DEXI, DNAJB12, DNAJC25,
DNAJC25-GNG10, DNAJC3, DOLK, DPAGT1, DUS3L, EHD4, EIF4E2, EMC7, EPB41L4B, ERCC8, ETV6, FADS1, FARS2, FBXO30, FKTN, FOXK2, FOXRED1, FSCN1, FUBP1, G6PC3, GALR2, GCFC2, GCNT1, GDAP1, GMFB,
GNL3L, GPRIN3, GRAMD1B, GTF2A1, HAVCR2, HCFC1R1, HLCS, HOMER1, HSF2, ICE1, ID2, IGFBP4, IGLL1, IGLL5, IL15RA, INTS9, IRGQ, JOSD1, KCTD17, KIAA1958, KICS2, KIF5B, KIFBP, KIR2DL1, KIR2DL2,
KIR2DL3, KIR2DL4, KIR2DL5A, KIR2DL5B, KIR2DP1, KIR2DS1, KIR2DS2, KIR2DS3, KIR2DS4, KIR2DS5, KIR3DL1, KIR3DL2, KIR3DL3, KIR3DP1, KIR3DS1, KLF11, KPNA4, LCLAT1, LPP, LRRC61, LYSMD2, MACIR, MAP4K3, MAP7D3, MAPKAP1,
MATCAP1, MCRIP2, MCU, MED26, METRN, METRNL, METTL16, METTL21A, METTL2A, METTL2B, MIER3, MIPEP, MLLT11, MRPL1, MRPL33, MRPL38, MRPS18C, MTCL3, MTDH, MUTYH, MYO1G, NCKAP1, NCKIPSD, NDUFV2, NEDD4L,
NFE2L1, NIPSNAP2, NIT2, NLRX1, OAS3, OSTF1, OTUB2, OTUD3, OTUD7B, PARP9, PDGFA, PEF1, PGAP1, PHYH, PITRM1, PLA2G4C, POLR3A, POLRMT, POP5, PPP1R15B, PPP6R3, PRR3, PTPN9, PVR, RAB21,
RAB7A, RACK1, RAI1, RANBP2, RAP2A, RBBP4, RELT, RHEB, RNF130, RNF5, RNF6, RPL12, RPP25L, RPS25, SART1, SCAMP3, SCO1, SELENOK, SERPINB8, SERPINE2, SERPINH1, SERTAD2, SETD6, SF3B2, SFMBT2,
SGPP2, SHLD2, SIK2, SLC25A12, SLC25A13, SLC25A43, SLC31A2, SLC3A2, SLC41A2, SLCO4A1, SMOX, SPATS2, SREK1IP1, SRFBP1, ST3GAL2, ST3GAL5, ST8SIA4, STAU1, STK17B, STK26, SUSD6, TASOR2, ZNG1A, ZNG1B, ZNG1C,
ZNG1E, ZNG1F
